GO term: regulation of skeletal muscle contraction
Species: Gallus gallus
Database: Gene Ontology annotations
Description: Any process that modulates the frequency, rate or extent of skeletal muscle contraction.
Identifier: GO:0014819
Parent terms: is a regulation of striated muscle contraction
Regulates: regulates skeletal muscle contraction
Child terms with annotated genes: regulation of skeletal muscle contraction by calcium ion signaling (2); regulation of twitch skeletal muscle contraction (1); regulation of skeletal muscle contraction via regulation of action potential (1); regulation of skeletal muscle contraction by chemo-mechanical energy conversion (1); regulation of skeletal muscle contraction by action potential (1)
Aspect: biological process
Evidence codes: IEA electronic annotation

Genes annotated directly: involved in, IEA (4):
- ADGRD1 (adhesion G protein-coupled receptor D1)
- CAV3 (caveolin 3)
- COX16 (COX16, cytochrome c oxidase assembly homolog)
- DMD (dystrophin)

Further genes annotated to more specific terms (5):
ATP2A1, GSTO2, KBTBD13, KCNJ2, SCN4A
